Set: KASUMI-1
Species: Homo sapiens
Database: Harmonizome dataset Klijn et al., Nat. Biotechnol., 2015 Cell Line Gene Expression Profiles
Description: Human acute myelocytic leukemia cell line; derived from the peripheral blood of a 7-year-old japanese boy with acute myelocytic leukemia in relapse after bone marrow transplantation. (BRENDA Tissue and Enzyme Source Ontology, BTO_0004136)
Set type: cell line
Association: gene-cell line associations by differential expression of gene across cell lines
Measurement: gene expression by RNA-seq

High expression (1640):
TIAL1, LOC284600, KIF28P, ARMH1, LOC100506486, DANCR, SNORA26, QTGAL, MLLT10, METTL8, INTS6L, SNORD98, AGAP6, TRIM65, GFI1, MSS51, REST, BAIAP2-DT, DNAJA2, MIR1254-1, DENND10, SERPINB1, ORC2, USP46-DT, WDR37,
AASDH, SNORA32, MYO15B, LOC100506014, MAN2B1, LOC100505716, HPS1, SLC18A2, SNORA25, CCDC62, CPSF1, ZNF276, SRP72, GPRASP1, MIR939, SDCCAG8, PROSER2-AS1, TSNARE1, LYG2, CCNT2, MIR4271, PARP8, SNORD80, NKTR, AOX2P,
CCDC66, DGKZ, NPFF, SSPOP, ZNF182, ZNF354B, GHRLOS, PLPPR3, WDSUB1, SYNGR1, PCYOX1L, PTEN, TMEM86B, CLK1, GHRL, CTAGE7P, DNAJC9-AS1, MIR4685, TAS2R5, CYP20A1, POLR2J3, DENND3, POLR2J2, UPF2, TAOK3,
PRPF39, KCNJ14, SEC31B, CCAR1, C3orf62, POLR2B, JRK, CAMKK2, GAA, NOD1, PTPN7, MRI1, STIMATE, KCNJ5-AS1, MYO18A, TENT5A, SHANK3, WSB1, GRIK5, LARP4B, RAB37, PLAC8L1, ZNF37A, DRD4, SMPDL3B,
TMCC1-DT, SNORD47, GCA, LINC00539, ZNF7, ADAT2, GNRH1, UPK3BL1, LOC100129924, ERLIN1, ZMYM6, GGA3, SNORD73A, TNFSF13B, INKA1, SNORD79, DOK1, ZDHHC11, RSRP1, STRADA, RSAD1, ZNF439, TMEM94, OSGEP, TAF1C,
PBX2, NXF1, TIMM23B, TMC6, STK26, CENPC, HIF1AN, POLG2, AGER, MYL5, ANGEL1, CACNB4, FAM13B, PRPF40A, MAN2A2, EGFL7, SRD5A3, LOC100506071, POLE, KAT6B, LOC401320, DCUN1D4, SAPCD1, MGC27345, DKFZP586I1420,
COCH, SNORD104, IMPDH2, FAHD2CP, SNORA13, HYAL3, GALK1, ZNG1B, FCGRT, SNORD87, ITIH4, MBLAC2, UROS, TET1, JMJD1C, SNORD48, SF3B1, PPIP5K2, PMS1, ARL9, ADCY10P1, ZNF696, CNPY3, SSB, MIR4722,
GTF3C3, LINC01000, RGL4, CCDC150, CDK3, LRRC8C, GIT2, SNORD14A, RPS15AP10, TEPSIN, EXOC1, ZNF33B, GNPTAB, TM7SF3, LOC100128105, RANBP2, GPAT2, RNF220, ADM5, SNORA24, QRICH2, RSKR, ZNF248, SUGP2, GLI4,
CNTRL, PKD2L2, ASIC1, CLK4, CEP95, RBM5-AS1, FHIP2A, ZNF638-IT1, ANP32A-IT1, SFXN4, DOK3, MED12, TMC8, MGC15705, PPP6R1, CWC22, KCTD18, WDR11, ADAM32, MARCHF7, M1AP, CEP135, CHID1, WAPL, TMEM165,
TYW5, LRRC37B, ACIN1, RAB6B, EWSR1, CCNY, DNAH1, TARBP1, SUFU, LINC00999, MUSTN1, SLC15A2, RBM5, PROCA1, SNORA52, FNBP4, NR2C2, MACROH2A1, BST1, MIR3934, ZNF37BP, MANBA, LDB1, NOA1, CCNJ,
MATK, SNORD94, RPUSD3, STIMATE-MUSTN1, SNORD58C, RBM6, ZMYM3, PPP6R2, SRSF6, GMFG, VPS13C, GATD3, C11orf16, ZNF467, SLC25A28, PGS1, AHSA2P, TBKBP1, CD302, LYST, VWCE, TONSL, FRAT1, EEF1A1, HELZ,
CBY3, RPTOR, HNRNPDL, ZNF141, FAM184B, NFYA, PPIA, NETO2, CALR, SPRN, CHD1L, PDCD11, ZNF33A, CMTM3, DPY19L3, LY75-CD302, RUNX1, SNORD77, ANKLE1, TBC1D2B, SNORA29, ZFYVE27, SNORA5C, LINC01140, DRC8,
WASH2P, SNORA9, ZNF518A, SNORD56, CCDC93, RNASET2, SNORD78, TEN1-CDK3, SH3BGRL, TMOD4, PTPRE, MBTD1, SNORD6, NCKAP1L, KRABD5, SNORD36B, FES, BAHCC1, SRSF2, POLL, GPN3, THEMIS2, LOC390806, WDR6, NDST2,
NFXL1, MFSD1, RNF130, MSH5-SAPCD1, PIK3R1, CDCA7, SEMA3F-AS1, SNORA62, ZC3H3, PRP4K, XPNPEP1, LOC643072, CFP, PDSS1, SUMF2, MLKL, PLAGL1, ZGRF1, SYNGAP1, SNORD45B, RECQL5, WDR75, RRAGB, MFSD8, PHF20L1,
SNORD97, DISC1, CPNE2, ZNF485, PTDSS2, ZNF700, PHF7, ZBTB34, LAMB2P1, RPLP2, SNORD49A, LRRC37A4P, PPRC1, CFD, ZWINT, ARHGAP9, AGAP5, MMS19, SNORD59A, SNHG8, ARHGAP27P1, TMCO6, ZNF555, CARF, TRIM13,
SNORD36A, MAN2C1, SNORD19B, SNORD19, GRK2, PXK, ZNF767P, SLC22A4, ZNF710, CCDC142, SNORD101, NEU3, PPP1R12C, PTCH2, LRPAP1, DNMT3A, KMT2D, NUDT17, MT-TS2, EPC1, SNORD44, CDC14A, EDRF1, LYL1, SNORD83A,
CCER2, GLMN, CDK6, AFMID, LOC646778, PAICS, EMILIN2, ENGASE, WDR12, LINC00342, HDAC10, MTF2, SNORD18C, IKZF5, SLFNL1, LRRC70, SCARNA27, HSD17B11, SLFNL1-AS1, ZNF550, ZNF267, DCP2, SNORD1C, ZNF70, NAA16,
ENTPD1, ZNF436-AS1, MYH3, LINC00852, CDH26, SIGIRR, ABHD14A, ORMDL1, SCARNA15, CHAD, MYSM1, ZNF391, CASS4, REV1, ZC3H8, SLA2, NAA80, NCF2, FRAT2, SLF2, PIDD1, PPIG, MIR17HG, ADAM1A, OSBPL7,
SNORA5A, LOC90834, ZBED3-AS1, EP400P1, RNPC3, ANKAR, MAPKAPK3, CCSAP, BTAF1, NCOA4, GNAQ, MT-TM, MTPAP, TLK1, SNORD36C, LHX4-AS1, RPAP2, CD4, SNHG3, MEGF6, SIRPB2, FASTKD1, ZDHHC6, SNORD35B, PKD1L3,
LOC100506124, HNRNPH1, RNASEH2B, STAT5A, MSH5, TSNAX-DISC1, INO80, LOC81691, GSN, EBLN2, ZNF169, PPAT, SNORA44, ZNF833P, SNORD52, MIR548D1, FAM229A, SNORD5, SNORA21, MIR548AA1, ATP5MC2, ARID4A, PKN1, MAP4K2, CHD9,
IDI1, NOL8, NME6, OLA1, SNORA16A, ATAD1, SLC35E2B, DEPDC5, DOCK11, TBX1, DGKE, LBX2, MDN1, GPT, ABCD4, CHRNA10, SNORD45A, METTL5, NOXRED1, DALRD3, NDUFB8, CD37, ATP5MC3, PLK4, MYB,
SLC38A10, HHEX, GAB3, SNORA73B, MIR4690, ZBTB49, APEX1, CCDC125, RBM25, SNORD100, TMC2, RPS24, NLRC4, RPS23, RASGRP4, SNORD45C, LOC400590, MT-TL2, ERMARD, C10orf95, SNORD14B, ATP13A1, CBX2, ZSCAN12, LIMD2,
ABHD17B, BMS1P4, GRB2, RTL10, PYGL, SPACDR, UBE2Q2, XKR8, PPP1R27, SNORD14C, BMP2K, CUTALP, LRIG2, LGALS9, POLR1HASP, FLJ45513, IQCN, SATB1, ZNF177, NT5C2, IRF5, FGFBP3, SNORD76, USP15, CREBZF,
TRPM2, CATSPER3, ALDH16A1, C10orf95-AS1, RPS12, SRSF11, CAPN11, LRRC27, LOC100131655, SNORD14D, TRERF1, ANAPC4, PARGP1, CAT, SNORD50B, TESMIN, MIR1304, SNORA73A, DDX42, TRA2A, AMY2B, HNRNPA3, MRPS25, ZNF596, SNORA40,
MORC3, SORL1, CCNL2, DPP7, SPATA25, SNORA57, KCNRG, WDFY2, EEF1AKMT2, PJVK, EIF3L, LUC7L3, RBM33, ZNF691, TRAPPC11, LOC286367, SNORD59B, RCBTB2, SNORA6, DENND10P1, CARD8, PPP3CB, MAPK14, PGM2, TEC,
R3HCC1L, RXRB, CDK5RAP3, SNORD32A, PHKA2-AS1, ADI1, RPL38, GATD1, DDX50, GRAMD1A, PNRC1, ZFTRAF1, SNHG12, GMIP, SUPV3L1, SNORD88B, METTL3, SEPTIN6, ATP6V0A2, LRCH4, POLM, CAMK2G, MIR3916, SNORD18A, SETDB2,
LOC439994, VAMP8, LOC100128361, SNORA1, SNORD75, ACCS, LOC441124, FAM86B3P, ATF2, SNORA70, TSSK3, RFX2, TNKS2, VPS28, FAM78A, NPM3, TRMT44, SMG1P7, NAT9, ETV6, MT-TH, USP46, LINC01347, NAP1L1, ABRAXAS1,
NUCB2, NMI, UCN, ZNF184, PDE6B, C8orf44-SGK3, C3orf49, GALNT1, SEMA3G, CCT6A3P, TSPOAP1-AS1, DNAAF1, VPS13A, ABRACL, CCDC17, SGK3, SNORA4, SLC25A19, LOC284837, MIR5047, SNORD81, IDI2, PHLPP1, WIPF1, POLD1,
RPL14, NLRX1, ZRANB3, SNORD28, ARL5A, NRN1L, NOP58, ZMYM4, PHKA2, RAC3, ZNF107, SLC35E2A, ING5, FIGNL1, ZNF250, DIP2A, KLHL31, MIR186, CDCA7L, ANXA6, ATRIP, NRXN2, SUZ12P1, ZBTB48, DFFB,
STAG3L3, PANK1, MRTFA, GIGYF1, PKDREJ, RCBTB1, MIR1248, CSKMT, MED23, SNORA66, DEAF1, ARMH3, LRRC37A2, RNF166, RNY5, CDADC1, PHKG1, TAF1D, C6orf163, PILRB, ZNF554, LPCAT2, ZMYND10, NLGN3, EIF4A2,
MTNAP1, CCDC57, DCAF15, SNORA8, CRTC1, TLK2, RGS10, LOC100507419, LOC399491, MYO1F, MAT2A, AGAP2, ERMAP, CES3, PNPLA7, MYBPC3, SCARF1, CYRIB, OPRL1, IL17RE, ZNF516, SNORD35A, SNHG32, SPG7, TSC22D4,
NRGN, RPS29, DCAF17, SACM1L, FAM216A, ABHD18, PIEZO1, AARSD1, TSSK2, DDX17, VPS18, SAP25, NUFIP2, NREP, ENTPD1-AS1, SNORD38A, SCARNA2, SMIM3, DLEU2, INO80C, EEF1D, EPB41L4A-AS1, SNORD1A, KCNQ4, CLDN15,
TOLLIP-DT, TSSK4, PDCD4-AS1, RBM43, MRPL23, USP45, ZKSCAN8P1, LOC653712, RREB1, ESCO1, PHF10, SNORA65, STAR, ZNF445, ANKRD36, LOC100505620, IDI2-AS1, UNC13D, SNHG15, FTCDNL1, SNORD33, PNISR, RECQL4, PCGF6, NIPSNAP3B,
NEURL1, SNORA3B, MARVELD1, MIR4258, HACE1, MAP3K3, VCPKMT, SNHG4, RABGGTA, MIS18BP1, NARF-IT1, INE1, PLXND1, LOC646471, TRIM24, PCED1A, PPARGC1B, KLLN, ZNF25, CFAP68, DNAJC27, C2orf69, LOC100132287, PIK3CD, YTHDC2,
SEPTIN7P2, MIR4315-2, MYO1G, RPS27A, FAM204A, MARS2, LOC100506458, SNORA51, SNORD139, ERLIN2, SCAI, TTN-AS1, CARD9, ZNF839, LRRC56, PLEKHM1P1, DNAH17, GCDH, MT-TD, FTCD, RHOG, ZNF273, GAS5, ZP3, TBC1D10C,
STARD4-AS1, THAP9-AS1, SNORA81, ZBTB44, ALG1L2, ZNF280D, RGS19, MIR1279, CUTC, MFNG, ACOT11, AMER1, CCDC14, ARHGAP4, SLC66A2, ZFP36L2, MAU2, ODF2, ATP5MK, GUSBP11, ZAN, SNORD50A, ZNF763, SNORD54, RPL27A,
ZNF517, TTN, ATG16L2, EIF3A, ZDHHC11B, MTG1, CUEDC2, LOC100289230, MIRLET7D, CERS1, DGAT1, FRYL, SNORD83B, BTF3, PCMTD1, UBA7, LOC391322, HYCC2, TRPM7, TIA1, LPAR6, GDF1, SCML2, LOC100506114, ADAMTSL4,
MLH3, FCHSD2, ZNF266, C8G, ABRAXAS2, SNORD18B, WDR33, CRYGS, FAM151A, CCDC88B, BCORL1, FRA10AC1, CLDN20, HMGN1, SNORD57, ATXN7L2, ALDH18A1, TSPAN7, FAM133B, GPX1, SNHG29, GTF3C5, USP36, SERHL2, RILPL2,
LOC100506679, GUSBP15, PLCB2, HIGD1B, WDR27, ARRB1, SNORD22, HEMK1, CERS6, LPAR2, ZNF619, PTGS1, MEPCE, MIR3682, MT-CO1, TWNK, OTUD4, FHL3, FAM217B, SREK1, EIF4EBP3, SNORD15B, SNORD2, ZNF124, TCF25,
RPS13, SNORA33, SNORA63, CLASRP, FHOD1, LOC90784, MIR4793, ACACB, BRWD1, LOC100287042, FAM107B, CEP85, SNORD110, MIR4737, DAGLB, UBAP1L, CSTF2T, QARS, ARHGDIB, CASP2, RPS8, POLR2J4, ZNF692, SNORD27, EIF4B,
MMP25, TEN1, GALT, KIAA1586, PATZ1, DNAJC13, EZH1, ZNF623, FLJ38717, RPL22, LOC100130172, NACA, SPOP, COMMD8, SCARNA9, CYP2R1, UBE2Q2P1, FOXN3, MIR1915HG, WDR97, YJEFN3, KMT2B, MZT2A, ZNF852, RFX1,
CMA1, MIR324, DCAF7, SNORD21, LRRC34, RPS19, SNORA61, TMEM91, MCM6, KIN, CCNL1, LOC283788, NISCH, LOC100506844, EXOC6, ZNF566, TGIF2, KDM5B, CPT1B, MARCHF1, SNORA56, SNORD24, RCOR3, SHLD2, RPS3A,
EDC4, HMGN3-AS1, RPL8, GNG7, HOMER3, CLUHP3, FANCD2, FANCA, LIPT1, RHOBTB1, RPS6KB1, AMPD2, ZNF559-ZNF177, ZNF546, RPL11, NME9, SNORA20, EAF2, FBXL20, CFAP119, PTK2B, MIR7-1, DOT1L, BRIP1, NANOS1,
CPSF4L, UBA52, PRORSD1P, NSUN4, GSDMD, MTA1, IL18BP, PLD1, SNORA60, ZNF575, LOC729737, RPL29, SLC13A4, PRKACB, ZNF519, IL11RA, STAC3, PSPN, ANAPC5, GAS5-AS1, GAMT, SCARNA13, DDX55, NFRKB, SMNDC1,
ITGB1BP2, DLGAP3, PTPRCAP, RPL13A, ZNF783, RNH1, STYX, VASH1, PKN3, PLTP, LINC01011, GSTK1, HMGN3, WASH3P, SNORA71B, DIAPH2, ARHGEF6, RPL13, FUT4, TBC1D32, DCAF4L1, FMNL1, ADCY4, MTMR14, DCXR,
ZNF10, SLC4A1, JAK3, TCERG1, ZC3H15, LOC100506459, DHX30, DNA2, MIIP, SNORA17A, ANKRD36B, ZXDC, DYNLT2, ARHGEF1, KRABD3, LRP3, ACOX1, TTC28-AS1, OCLM, IDUA, LRRC14, ZNF574, RBM45, YPEL2, TAF6L,
NUDT8, RPS3, ZKSCAN4, NUTM2A-AS1, LINC01176, C21orf58, FBF1, YJU2B, FAM193B, PDE3B, UBE2O, LOC100506518, PRSS36, MMADHC, DNAJC12, LRRK1, PCNX1, DDN, DNAJC9, GOLGA6L5P, SNORA50C, TAPT1-AS1, PRMT9, IST1, SNORD14E,
TPT1, RPL19, MFAP4, ADSL, CCDC174, ST20-AS1, SMA4, SNHG6, PCF11, SNORD42B, FCER1G, ASNSD1, SNORD62B, PHIP, ESAM, LOC100508408, PALM, LOC727896, ATP8B3, MTR, ARHGAP19, WHAMMP1, NEMP2, ZNF100, UBASH3B,
SNHG20, TNFRSF13C, MYC, SNORD63, WRN, SMIM5, ZNF117, MTHFSD, AMT, OSCAR, PPP1R10, ZNF571, RTN4R, AOC2, TBX19, SLC25A25-AS1, OGFOD2, KDM2B, FERMT3, DENND4B, BPTF, ZNF234, ZSCAN9, SNHG5, CPNE7,
CYBA, ATXN3, STAG3L2, NGLY1, ESD, MSRA, AP1G2, RPL5, TBC1D1, PRDX3, LOC148709, CFAP44, FANCD2OS, TYSND1, RPL28, LTB4R2, SV2A, MED28, SYNE3, MT-TF, INVS, NEIL1, GAK, LOC285819, SEPTIN5,
BRWD3, ZNF529, ATXN7L1, SLC51A, MT-TR, KCNAB2, CGREF1, LOC100507557, NOP53, USE1, TRABD, NUP42, NSMAF, BCLAF1, SPATC1L, MIR25, RPL3, SOS1-IT1, RASSF4, USF3, RPIA, ZNF77, MIR4800, IREB2, CMTM7,
SEPT5-GP1BB, C16orf86, NR2C1, ZNF16, RBM17, SNORD26, TUT4, RNF135, HAUS4, EEF1G, CEL, DDOST, CEP170, SSBP4, UTP18, GPR75, PARP10, ANKRD36C, CCDC154, CACNB1, TEP1, LRRC24, DENND1C, NUP214, MT-ATP6,
LINC01311, METTL17, C10orf88, NKPD1, CHKB-CPT1B, ZNF189, MT-TV, RBFA, PSMA3-AS1, SEPSECS, SRSF7, WAC, RBFOX3, CDKN2AIP, SETD4, TMEM80, DORIP1, PAXBP1-AS1, SNORA48, RPL36, BET1L, LINC01126, EPC2, SNX32, SLC25A29,
LOC644656, ATAD5, TYW3, USP20, GALNT7, LOC100130548, PAXBP1, SNORD31, PDCD4, ZNF721, MT-TQ, CNOT8, STXBP5, STARD7-AS1, ITGB2, LENG9, ZSCAN2, GGNBP2, PGLS, TUBGCP3, MIR4680, SLC12A9, AKAP8, LOC642361, MIR3936HG,
DCUN1D2, PRR14L, ZNF32, ATP5F1C, CATSPERQ, CFAP410, NR6A1, ZNG1F, RPL4, CISH, CCT6B, NSUN5P2, BLMH, RPP30, GLB1, AKIP1, AGPS, LOC100506379, RPL34, NLRC3, MYD88, MRPS16, ACAP2, TAPT1, POFUT3,
STOX1, SCCPDH, MGA, ZFC3H1, LOC100507071, SLC26A6, SCARNA16, LOXL3, HEXD, MCM9, HCG27, ITSN2, RAPSN, ZNF440, NUP85, ARFGAP2, ICAM5, CEP152, TTC28, TERT, EIF4EBP2, ZNF581, LINC01521, PI4KAP2, MT-TI,
RASSF1, EIF2B5, NODAL, RPSA, SENP7, GPATCH2L, PBLD, CBL, SNHG1, ATP6V0E2-AS1, KANSL3, TRIM14, RPA2, PRELID3A, MAPK12, PTCD3, IDH2, PCBD2, LHX4, NADSYN1, LOC100128416, LINC01134, LOC100133039, TOP2B, SNORA18,
ZBED4, AGTRAP, SNUPN, TMEM143, SNED1, LOC389906, MIB2, CYBC1, ZMYM1, WAS, THUMPD3-AS1, WDR89, PSTK, TICRR, PIWIL4, TMED6, RBMX, ZNF383, LOC100130691, DND1, GAS6-AS1, SEMA4D, ZBTB40, C1QTNF12, FAM193A,
ZNF84, CASP8AP2, CARD8-AS1, TCEANC2, LETMD1, PPP1R3E, TFDP2, MYO9B, B4GALT6, PODXL2, RPL30, ICE2, HOXA5, MIR877, GPR135, VPS36, DZIP1L, LOC202181, LIG1, SSH2, FANCM, BORCS7, DBP, LRRC39, THRAP3,
SETD6, CALHM2, TXNRD2, SEC14L1P1, AP4B1, ATP8A1, LOC100133331, RASA4CP, POLR1H, LINC00926, SNAI3, ZNF786, WDR59, KAT7, ZXDA, LRRC17, UBE2D4, PPIH, LOC100505771, FBH1, SESN3, IL27RA, C1orf162, MTMR4, LINC00921,
TSACC, RPL32, TOP3B, SH3BP1, MT-TS1, SNORC, FAM86HP, ANKRD16, IRAG1, RPL32P3, RBM39, DGCR8, MZT2B, ADGRA2, MT-TG, MASP2, RAET1K, SAMD10, ZNF254, CWF19L1, DCAF8, SNHG7, KHDRBS3, LOC100505951, LOC100653247,
MIB1, DCLRE1C, PODNL1, KLRG1, PLCXD1, TMEM220, RPS11, NCR3LG1, RPLP1, FARSA, GDI2, MED12L, RPL15, LINC00310, ARHGAP19-SLIT1, SLC25A38, DGLUCY, SPHAR, SLC25A53, SNORD69, PROB1, SNORD30, SHPRH, EME1, MIR4707,
MIR3064, EXOC7, TRAPPC6A, ZNF419, PDE7A, CCDC18, MTM1, LOC729088, ZNF430, RPL31, ADCY3, RABGGTB, TSSK6, EBPL, RIOK2, ZNF431, DELE1, ZNF438, ZNF121, AP4B1-AS1, CHD1, FBRSL1, DIS3L, POPDC2, RNF169,
NR1I3, MEST, CXorf38, SLC9B2, STAT5B, ZNF671, LOC100507487, RPS25, SNORA41, NOC3L, ZNF101, CORO1A, SEC24B-AS1, ABCB7, HGS, CSF1R, DENND5A, PILRA, CCDC88C, SAMD13, UNK, PFKL, BTBD19, TBL1XR1, PRPF38B,
SSC4D, ZFAT-AS1, LINC01061, STOM, BRD1, SNORD34, STMN1, MXD4, MIR1306, ZNF436, TRMT13, CHST5, CRTAP, MED21, LOC285074, SNORD23, COQ8A, MBD1, SOWAHD, LOC644794, DHRS7, TJAP1, NPRL2, RBM22, HCG11,
UBL5, CRLF3, EEF1B2, EIF3D, PPWD1, EOGT, CDC23, GLUL, HNRNPU, NIPSNAP3A, COX7A1, EYA3, CXXC1, C19orf38, RELL2
